# BCAT 22108803 ChIP-Seq LS180 Human

Organism: Homo sapiens
Source: Enrichr library ChEA 2022
Set type: target genes near binding peaks of a transcription factor in ChIP experiments
Resource: https://maayanlab.cloud/chea3/

Genes (482):
ABCA8, ABCB4, ACACA, ACOT9, ACOX2, ACSL5, ACSL6, ACTR3B, ACVR1, ADAMTS9, ADD3, AFG2A, AGXT2, AHDC1, AKR1D1, ALG10, ALG14, ALK, ALOX12, ALS2, AMY1C, ANGPTL2, ANO3, ANO8, ANP32E,
AOX1, AQP11, ARAP2, ARGLU1, ARHGAP32, ARHGEF16, ARHGEF18, ARL1, ARL4A, ARL4C, ASF1B, ASXL3, ASZ1, ATG16L1, ATP2B4, ATXN1, ATXN3, AUTS2, B3GNT3, BANP, BCL2A1, BEST3, BLM, BMPER, BMPR2,
BPY2C, BTG1, C1QA, C2CD4B, CA8, CACNB2, CADPS, CALM2, CAPN9, CASP12, CASZ1, CBLB, CBLN1, CCNG1, CD226, CDC27, CDH20, CDH8, CDKN3, CECR2, CHD7, CHRM3, CHRNB4, CLEC17A, CNIH3,
CNTNAP5, COPG2, COX6C, CPLX2, CPPED1, CREM, CRIM1, CRIP2, CRIPTO, CTBP2, CTR9, CXXC1, CYP4Z1, DACH1, DAZ3, DBI, DCN, DDHD1, DDX47, DEFB115, DERA, DGKD, DHX40, DLX1, DLX3,
DMD, DMRTC2, DNAH5, DNAH6, DNAJC15, DNASE1L3, DNASE2, DOC2B, DOK5, DPP9, DRC10, DUSP10, DUSP22, ECHDC3, EDA2R, EDEM3, EDN1, EGLN3, EID2, EIF4G2, ELAVL2, ENC1, EPB41L4B, EPHA4, EPHA8,
EPS8, EPS8L3, ERLIN2, ESR2, ETS1, ETV5, EYS, FAM133A, FAM181B, FAM47A, FAM76B, FAT1, FBXO15, FBXO38, FCGR2C, FDX1, FERMT2, FGFRL1, FGGY, FHOD3, FOLH1, FOXA3, FRS2, FSTL5, FTHL17,
FUT9, FZD10, FZD7, GALNT5, GATAD1, GBE1, GDNF, GHITM, GK2, GLCE, GLP1R, GLYAT, GNAI3, GNB1L, GNS, GPA33, GPATCH2, GPRIN3, GPSM2, GPX3, GRAP, GRAPL, GRIA1, GRIK1, GRIN2B,
HAS2, HAT1, HCRTR2, HDGFL1, HECW2, HEG1, HIBCH, HOXA2, HRNR, HS3ST4, HS6ST2, HSPA4L, IL20RA, INS, IPO8, ISL1, ITGA9, ITGAL, ITPKB, ITPR2, JARID2, JMJD1C, JUNB, KBTBD8, KCNIP4,
KCNJ16, KCNJ6, KCNQ1, KIF26B, KLF4, KLHDC4, KLHL1, LAMA2, LCAT, LCORL, LDHB, LEF1, LILRA2, LIMS1, LIX1, LMO4, LMOD1, LPAR1, LRIG2, LRIT3, LRP6, LRRC17, LRRIQ3, LSAMP, LSM3,
LTV1, LY6H, LYSMD4, MAF, MAGEF1, MAN1A1, MAP3K14, MAPK1, MARCKS, MBL2, MBTPS1, MC4R, MCM5, MDGA1, MEOX2, METAP1, MFAP3, MGAT5B, MKKS, MLN, MLXIPL, MMP28, MN1, MOCOS, MPHOSPH9,
MRC2, MREG, MRPS35, MSX2, MTHFD2L, MTMR10, MUSK, MYB, MYC, MYO3B, MYOM1, MYSM1, NBPF1, NBPF9, NEK11, NETO1, NFIA, NFIB, NLRP11, NOTCH1, NRG3, NRXN3, NTNG1, NUAK1, NXPH2,
OLFML2B, OPA3, OR2A4, OR4A47, OR4E2, OR51D1, OR6K6, ORM2, OSTC, OSTF1, OTUD7A, PANX1, PARD3, PARM1, PARP15, PAX8, PBX1, PCBD2, PCDH11X, PCDH7, PCOLCE2, PCTP, PDE3A, PDLIM5, PEX2,
PGLYRP4, PHF20, PHF8, PHLDB3, PHTF2, PIK3R3, PLA2G4D, PLB1, PLBD2, PLCB4, PLCL1, PLCZ1, PLEKHM2, PLIN2, PLK2, PON1, POU5F1B, PPARG, PPM1B, PPP3CC, PRDX5, PREX2, PRKAB2, PRKCE, PRLR,
PRRX1, PTTG2, RAB33B, RAB38, RABAC1, RAD51AP2, RARRES1, RB1, RBM19, REG4, RGMB, RGS18, RNASE11, RNASEH1, ROCK1, ROR2, RORA, RPN1, RPSA2, RUMY4, RXRG, RYR2, SACK1G, SACK1H, SAMD5,
SASH1, SCAPER, SCGB1A1, SCGB1C1, SDCCAG8, SEMA3C, SEMA3E, SEMA3F, SERINC5, SERPINB8, SESN1, SETX, SGCG, SGPP1, SH2B3, SHC2, SHH, SHISA2, SIX2, SLAMF6, SLC2A4RG, SLC2A5, SLC30A10, SLC31A2, SLC38A1,
SLC39A10, SLC39A11, SLC45A4, SLC47A2, SLC4A10, SLC6A20, SLC9A8, SLC9A9, SLITRK1, SLMAP, SNN, SNRPB2, SNX16, SOD1, SPANXA1, SPATA16, SPOCK3, SPON1, SPRED1, SPRY3, SRGN, SSBP2, SSH2, SSR3, SST,
STK39, STMN2, STOML3, STT3B, SUCLG1, SULT1C2, SWAP70, SYNC, SYNE2, SYNRG, TANC2, TANK, TATDN1, TBL1X, TBL1XR1, TBXAS1, TCF7L2, TCN1, TEAD1, TEX14, TFAP2C, TGFBR2, TGM3, TH, THRAP3,
TKTL2, TLR4, TLR8, TMC4, TMC5, TMEM100, TMEM132B, TMEM26, TMEM45B, TMPRSS11B, TNFSF13B, TNS3, TOR1B, TOX, TSC22D2, TSKS, TSPAN16, TSPAN32, TTC17, TULP4, UBE2Q1, UGP2, UGT2B10, ULK4, UPP1,
USP31, VDAC2, VPS37C, VTI1A, VWF, WASF3, WDR11, WNT2, WNT4, WSCD2, XKR3, XPO6, YJEFN3, YPEL3, YWHAB, ZDHHC22, ZFP3, ZFP36L1, ZFP36L2, ZFPM1, ZNF300, ZNF470, ZNF507, ZNF534, ZNF608,
ZNF675, ZNF703, ZNF71, ZNF716, ZNF835, ZNF91, ZSCAN5A

Study: PMID:22108803
